Mansonelliasis
Homo sapiens, Harmonizome dataset DISEASES Text-mining Gene-Disease Association Evidence Scores 2025

A filariasis that involves parasitic infection by the nematodes Mansonella ozzardi or Mansonella perstans, which reside in the skin or body cavities. The nematode is transmitted through the bite of midges and blackflies. (Human Disease Ontology, DOID_1081)

Set type: disease
Association: gene-disease associations from automated text-mining of biomedical literature
Measurement: association by text-mining

Genes (11):
- CCL13 (C-C motif chemokine ligand 13)
- CCL24 (C-C motif chemokine ligand 24)
- CCL18 (C-C motif chemokine ligand 18)
- CCL22 (C-C motif chemokine ligand 22)
- CCL17 (C-C motif chemokine ligand 17)
- MAPRE2 (microtubule associated protein RP/EB family member 2)
- IL5 (interleukin 5)
- CXCL9 (C-X-C motif chemokine ligand 9)
- DR1 (down-regulator of transcription 1)
- TCF15 (transcription factor 15)
- IL4R (interleukin 4 receptor)
